pantothenate transmembrane transporter activity
Gallus gallus, Gene Ontology annotations

Enables the directed movement of pantothenate across a membrane. Pantothenate is the anion of pantothenic acid, the amide of beta-alanine and pantoic acid; it is a B complex vitamin that is a constituent of coenzyme A and is distributed ubiquitously in foods.

Identifier: GO:0015233
Synonyms: vitamin B5 transmembrane transporter activity
Parent terms: is a monocarboxylic acid transmembrane transporter activity; is a modified amino acid transmembrane transporter activity; is a vitamin transmembrane transporter activity
Aspect: molecular function
Evidence codes: IEA electronic annotation

Genes annotated directly (1):
- SLC5A6 (solute carrier family 5 member 6): enables, IEA
